Disease: Vasospasm, Intracranial
Species: Homo sapiens
Database: DisGeNET, all sources
UMLS: C0751895
Class: Disease or Syndrome

Score 0.3 or more (5):
- PLAT (plasminogen activator, tissue type)
- S100A1 (S100 calcium binding protein A1)
- S100A4 (S100 calcium binding protein A4)
- S100A6 (S100 calcium binding protein A6)
- S100B (S100 calcium binding protein B)

Score 0.1 to 0.3 (2):
HMOX1, CCL2
